normal cellular trehalose level during cellular response to heat
Schizosaccharomyces pombe, PomBase single-locus phenotype annotations

A cell phenotype observed in the vegetative growth phase of the life cycle in which the amount of trehalose measured in a cell is normal (i.e. indistinguishable from wild type) when the cell is subject to a heat stimulus.

Identifier: FYPO:0003466
Synonyms: normal cellular trehalose level during cellular response to heat during vegetative growth
Parent terms: is a normal cellular trehalose level

Genes whose perturbation gives this phenotype (1):
- ntp1 (alpha,alpha-trehalase Ntp1): ntp1-I104A (amino_acid_mutation, Not assayed or wild type, Substance quantification) PMID:15965643; ntp1-S6A (amino_acid_mutation, Not assayed or wild type, Substance quantification) PMID:15965643
